# GOMF_STRUCTURAL_CONSTITUENT_OF_POSTSYNAPTIC_SPECIALIZATION

Organism: Homo sapiens
Source: MSigDB 2026.2.Hs, GO molecular function

structural constituent of postsynaptic specialization

Members (9):
DLG1, DLG2, DLG3, DLG4, GIT1, PPFIA2, RAPSN, SHANK1, TANC2

Exact source: GO:0098879
